Organism: Homo sapiens
Source: Harmonizome dataset GO Biological Process Annotations 2015
Set type: biological process

Genes (51):
- ADA (adenosine deaminase)
- ADORA1 (adenosine A1 receptor)
- ADORA2B (adenosine A2b receptor)
- ADRA1A (adrenoceptor alpha 1A)
- ADRA2A (adrenoceptor alpha 2A)
- ADRA2B (adrenoceptor alpha 2B)
- ADRA2C (adrenoceptor alpha 2C)
- ADRB1 (adrenoceptor beta 1)
- ADRB2 (adrenoceptor beta 2)
- ATP1A2 (ATPase Na+/K+ transporting subunit alpha 2)
- CALCA (calcitonin related polypeptide alpha)
- CAV1 (caveolin 1)
- CHRM2 (cholinergic receptor muscarinic 2)
- CHRM3 (cholinergic receptor muscarinic 3)
- CHRNA3 (cholinergic receptor nicotinic alpha 3 subunit)
- CHRNB4 (cholinergic receptor nicotinic beta 4 subunit)
- CNN1 (calponin 1)
- DAPK3 (death associated protein kinase 3)
- EDN1 (endothelin 1)
- EDN2 (endothelin 2)
- F2R (coagulation factor II thrombin receptor)
- GHSR (growth hormone secretagogue receptor)
- GPER1 (G protein-coupled estrogen receptor 1)
- GUCY1A1 (guanylate cyclase 1 soluble subunit alpha 1)
- IRAG1 (inositol 1,4,5-triphosphate receptor associated 1)
- ITGA2 (integrin subunit alpha 2)
- KCNB2 (potassium voltage-gated channel subfamily B member 2)
- LCK (LCK proto-oncogene, Src family tyrosine kinase)
- MAP2K1 (mitogen-activated protein kinase kinase 1)
- MYOCD (myocardin)
- NCF1 (neutrophil cytosolic factor 1)
- NMU (neuromedin U)
- NMUR2 (neuromedin U receptor 2)
- NPNT (nephronectin)
- NPY2R (neuropeptide Y receptor Y2)
- OXT (oxytocin/neurophysin I prepropeptide)
- OXTR (oxytocin receptor)
- P2RX1 (purinergic receptor P2X 1)
- PLCE1 (phospholipase C epsilon 1)
- PRKG1 (protein kinase cGMP-dependent 1)
- PROK2 (prokineticin 2)
- PTGS2 (prostaglandin-endoperoxide synthase 2)
- RGS2 (regulator of G protein signaling 2)
- SOD1 (superoxide dismutase 1)
- SPHK1 (sphingosine kinase 1)
- SRF (serum response factor)
- TACR1 (tachykinin receptor 1)
- TACR2 (tachykinin receptor 2)
- TACR3 (tachykinin receptor 3)
- TBXA2R (thromboxane A2 receptor)
- TNNI3 (troponin I3, cardiac type)

Gene list: regulation of smooth muscle contraction
Any process that modulates the frequency, rate or extent of smooth muscle contraction. (Gene Ontology, GO_0006940)
Link: http://amigo.geneontology.org/amigo/term/GO:0006940
